GO term: adenosine to inosine editing
Species: Xenopus tropicalis
Database: Gene Ontology annotations
Description: The conversion of an adenosine residue to inosine in an RNA molecule by deamination.
Identifier: GO:0006382
Parent terms: is a base conversion or substitution editing
Child terms with annotated genes: tRNA wobble adenosine to inosine editing (1)
Aspect: biological process
Evidence codes: IBA biological aspect of ancestor

Genes annotated directly: involved in, IBA (6):
adad1, adad2, adar, adarb1, adarb2, sco2

Further genes annotated to more specific terms (1):
- adat2 (adenosine deaminase, tRNA-specific 2)
